neural tube closure (GO:0001843)
Danio rerio, FishEnrichr library GO Biological Process 2018

Set type: genes annotated to a Gene Ontology biological process

Genes (9):
dvl2, phactr4b, phactr4a, tdgf1, dvl1b, bbs9, dvl3a, dvl3, ccdc85b
